# AMY2A

Organism: Homo sapiens
Source: Harmonizome dataset Pathway Commons Protein-Protein Interactions
Set type: interacting protein
Association: protein-protein associations from low-throughput or high-throughput protein-protein interaction data
Measurement: association by data aggregation

amylase, alpha 2A (pancreatic). This gene encodes a member of the alpha-amylase family of proteins. Amylases are secreted proteins that hydrolyze 1,4-alpha-glucoside bonds in oligosaccharides and polysaccharides, catalyzing the first step in digestion of dietary starch and glycogen. This gene and several family members are present in a gene cluster on chromosome 1. This gene encodes an amylase isoenzyme produced by the pancreas. [provided by RefSeq, Jan 2015] (NCBI Entrez Gene Database, 279)

Genes (14):
- CCND2 (cyclin D2)
- CDKN2D (cyclin dependent kinase inhibitor 2D)
- CDKN2C (cyclin dependent kinase inhibitor 2C)
- CDKN2B (cyclin dependent kinase inhibitor 2B)
- GP2 (glycoprotein 2)
- IGF1R (insulin like growth factor 1 receptor)
- PIGR (polymeric immunoglobulin receptor)
- CDK6 (cyclin dependent kinase 6)
- WDR33 (WD repeat domain 33)
- CCND3 (cyclin D3)
- CDKL3 (cyclin dependent kinase like 3)
- DMBT1 (deleted in malignant brain tumors 1)
- CDKN2A (cyclin dependent kinase inhibitor 2A)
- TRIAP1 (TP53 regulated inhibitor of apoptosis 1)

Link: http://www.ncbi.nlm.nih.gov/gene/279
